Organism: Candida dubliniensis CD36
Source: Gene Ontology annotations
Aspect: biological process
Evidence codes: IEA electronic annotation

Genes annotated directly (2):
- CD36_52030 (uncharacterized protein): acts upstream of or within, IEA
- CD36_61340 (uncharacterized protein): acts upstream of or within, IEA

GO term: protein insertion into ER membrane
The process that results in incorporation of a protein into an endoplasmic reticulum (ER) membrane. It depends on specific topogenic sequences of amino acids that ensure that a protein acquires the proper orientation during its insertion into the ER membrane.
Identifier: GO:0045048
Synonyms: integral ER membrane protein localization; integral ER membrane protein positioning; localization of protein in ER membrane; positioning of protein in ER membrane; protein insertion into endoplasmic reticulum membrane; protein-endoplasmic reticulum insertion
Parent terms: is a protein insertion into membrane; part of endoplasmic reticulum organization; part of protein localization to organelle
